Organism: Gallus gallus
Source: Gene Ontology annotations
Aspect: biological process
Evidence codes: IEA electronic annotation

Genes annotated directly: involved in, IEA (5):
- P4HB (prolyl 4-hydroxylase subunit beta)
- PCSK1 (proprotein convertase subtilisin/kexin type 1)
- PCSK2 (proprotein convertase subtilisin/kexin type 2)
- SLC30A8 (solute carrier family 30 member 8)
- YIPF5 (Yip1 domain family member 5)

GO term: insulin processing
The formation of mature insulin by proteolysis of the precursor preproinsulin. The signal sequence is first cleaved from preproinsulin to form proinsulin; proinsulin is then cleaved to release the C peptide, leaving the A and B chains of mature insulin linked by disulfide bridges.
Identifier: GO:0030070
Parent terms: is a peptide hormone processing; is a insulin metabolic process
